Organism: Mus musculus
Source: miEAA, miRBase Seed family mature

microRNAs (2):
mmu-miR-214-3p, mmu-miR-761

microRNA set: CAGCAGG
